PMC3360606 F1
Homo sapiens, Enrichr library PFOCR Pathways 2023

Study: PMC3360606
Set type: genes read from a pathway figure of a published paper
Resource: https://pfocr.wikipathways.org/

Genes (13):
- GRP (gastrin releasing peptide)
- CLOCK (clock circadian regulator)
- NPAS2 (neuronal PAS domain protein 2)
- CREM (cAMP responsive element modulator)
- CRY2 (cryptochrome circadian regulator 2)
- BRS3 (bombesin receptor subtype 3)
- JUN (Jun proto-oncogene, AP-1 transcription factor subunit)
- FOS (Fos proto-oncogene, AP-1 transcription factor subunit)
- NMBR (neuromedin B receptor)
- DUSP14 (dual specificity phosphatase 14)
- VIP (vasoactive intestinal peptide)
- MAPK13 (mitogen-activated protein kinase 13)
- AVP (arginine vasopressin)
